RL95-2
Homo sapiens, Enrichr library DepMap WG CRISPR Screens Sanger CellLines 2019

Set type: genes whose CRISPR knockout reduces the fitness of a cancer cell line
Resource: https://depmap.org/

Genes (432):
WDR74, DEFB103B, SNAP23, MRPL14, MARS2, NDUFA6, PA2G4, ORC2, MIS18BP1, UQCRC1, CMC1, IGLON5, H2BC26, MRPS33, NUMA1, PDAP1, MRPL10, HS6ST1, TRAPPC13, COG8, NDUFS3, MRPS23, RTTN, STN1, EMC2,
NAA25, OSBP, NDUFB11, RARS2, CRLS1, NDUFAB1, ARID2, TRUB2, SHLD2, NDUFAF1, CDAN1, CDK4, PDE12, ZC3H18, KRTAP12-4, SLC4A7, MRPL22, MRPL24, ZMAT2, PPP1R15B, H2AC12, NDUFB6, WDR46, MRPL28, IDH3A,
COX5A, NDUFS7, TIMMDC1, HDAC1, MRPL9, PM20D1, ACIN1, MRPL45, MRPL54, TMEM242, TELO2, NDUFS5, POM121, BRCA2, MRPL44, SNX17, MRPL46, UBIAD1, TIMM17A, PRAMEF22, SARS2, MRPL4, ANKRD49, NDUFS1, MRPL38,
NOP2, SKA3, BNIP3, UBE2S, MRPL40, VTI1B, GTF3C4, TNPO1, RNF4, TRAIP, NELFE, THG1L, MRPL33, STEEP1, XRCC3, HBS1L, HNRNPM, SLC25A38, TFAM, PDCD6IP, NFU1, TCP11X2, MTFMT, WBP1, ERCC6L,
NDUFA8, XRN1, AP1S2, IL9R, PGAM1, MRPL37, PIK3R4, RGPD2, MCTS1, MRPS16, KRTAP19-6, PPAN-P2RY11, AHCY, PLEKHG4, PDSS1, SMS, MTPAP, ELP2, TBC1D10B, CYCS, CRIPTO, EMC3, SOD2, MRPL43, NDUFC2,
MRPL16, DPY30, MTG2, RTRAF, NELFA, NDUFB4, PRAC1, MRPL18, ANLN, PGK1, GOT2, CHCHD3, SRP72, DNAJB6, YWHAE, NDUFB7, GADD45GIP1, GPHRA, SART1, H2BC17, RTCB, UQCRQ, MRPL20, TTF2, MRPL27,
MRPL49, AARS2, ENO1, DPAGT1, C19orf53, ADAR, PAK2, CASTOR3P, EIF4G1, XRCC2, KIF14, XCL1, BIRC6, TFDP1, TWNK, METTL17, COX19, NDOR1, KLF4, ATP5PB, NSMCE3, IFNA21, PPAT, PARS2, CTAG1B,
ERCC6-PGBD3, SLC25A5, MED12, DMAC2, GAR1, HSD17B12, PPIE, COG1, NUTM2F, RAD51D, NDUFV1, NXT1, PTPN20, COQ4, UQCRC2, MT1A, METAP2, DNAAF10, POLRMT, CEP192, TUBB4A, WRN, KRTAP4-4, MICOS10, PFDN5,
RMI2, MT1H, MRPL17, TRIM37, RMI1, PRP4K, WAC, MRPS17, DHX35, ORC5, VPS35, RAP1B, LARS2, ADAP1, SPRR1B, TPRKB, ATP5PO, MRPL47, RFPL2, ISCA1, LCE2B, YAP1, LIMS4, RMND1, COX7C,
MRPL11, URM1, TAF2, MRPS27, AURKAIP1, MRPS6, CEND1, CSTF1, NDUFB5, TAF8, BDP1, YWHAZ, ZNF705D, NOC4L, DNAJA1, VPS72, STIL, CIT, NDE1, NSMCE4A, SLIRP, COX4I1, DDX1, VCX, RTEL1,
MRPL52, VHL, MARCHF5, ARMCX6, ATP5F1C, CTU2, MSTO1, NDUFA9, UQCRH, DCP2, PPP1R14B, CTDNEP1, TOMM20, TEFM, NDUFA13, YEATS4, ELF2, PDS5A, SNRPC, PRAMEF11, TARS2, TUBB8, MRPS18A, UPK3BL1, CTU1,
SSBP1, ARF6, VCX2, UBA6, SUMO2, RRAGB, DDX55, DEFB103A, CXCL2, CFAP20, COX6C, OGDH, MRPL30, WARS2, MTIF2, MRPS5, MOCS3, MRPS2, CHCHD1, ACLY, ZNHIT6, ZRSR2, KRT81, SMG7, MRPS35,
CDC25B, MYH9, MT1B, F8A3, NDUFS2, CIAO2A, H2AC11, MRPS31, MIMS1, KRTAP5-8, MRE11, BLM, AMD1, LSM12, COA5, PELO, CEP55, EXOSC1, NXF2, COXFA4, NUP58, DLST, ACTR3C, FTSJ3, TMEM126B,
TFB1M, CLASRP, COG7, GFER, FAM50A, VARS2, MCL1, PPP4R2, METAP1, MRPL21, EXOC2, NDUFA10, H2AZ1, ACTR1A, RNF40, NDUFAF3, GLRX5, ISY1-RAB43, NARS2, MRPS26, KRT86, RTN4IP1, H4C11, COX6B1, VBP1,
YARS2, KRTAP10-4, FASTKD5, GATB, FNTB, PYURF, MRPS24, DDX51, CCDC86, ORC3, QRSL1, SCGB1C1, MRPS34, DHRSX, CMTR1, TIMM22, NSMCE2, RNF103-CHMP3, PFN1, MRPS28, MTRF1L, NSMCE1, SDHB, ISCA2, NDUFA11,
MRPL55, FARS2, MRPL23, TYMS, NDUFB2, FAM25A, MRPS12, DIS3, GFM1, NDUFS8, NFATC2IP, H2BC12, BORA, GRAP, NDUFAF4, RRAGC, MRPL57, YPEL5, PFDN4, NOP9, MRPS22, DNMT1, NDUFB1, MRPL53, ECSIT,
VMA21, CDCA5, MBTPS1, RPL26L1, CCNB1, LRPPRC, BCS1L, XAGE3, EXOC1, RUMY4, ALG13, MRPL41, NDUFB8, ZNF85, SASS6, ELP5, GTF3C5, VCF2, PFDN1, COQ2, MRPS11, NBAS, TFB2M, GTF2H2, MRPS18C,
POT1, TTC4, TTF1, BIRC2, MRPS25, CCDC102A, PPRC1
